Neurodevelopmental abnormality
Homo sapiens, Human Phenotype Ontology gene annotations

A deviation from normal of the neurological development of a child, which may include any or all of the aspects of the development of personal, social, gross or fine motor, and cognitive abilities.

Identifier: HP:0012759
Parent terms: is a Abnormal nervous system physiology
Child terms with annotated genes: Intellectual disability (2023); Specific learning disability (352); Developmental regression (462); Developmental stagnation (21); Neurodevelopmental delay (2608)
Further genes annotated only to more specific terms: 2976

Genes with this phenotype in their diseases (15):
- ABCC8 (ATP binding cassette subfamily C member 8): Autosomal dominant hyperinsulinism due to SUR1 deficiency (ORPHA:276575, frequent)
- APP (amyloid beta precursor protein): Early-onset autosomal dominant Alzheimer disease (ORPHA:1020, very frequent)
- CACNA1G (calcium voltage-gated channel subunit alpha1 G): Spinocerebellar ataxia type 42 (ORPHA:458803, very frequent)
- FGFR1 (fibroblast growth factor receptor 1): Encephalocraniocutaneous lipomatosis (ORPHA:2396, very frequent)
- HNF1A (HNF1 homeobox A): Hyperinsulinism due to HNF1A deficiency (ORPHA:324575, frequent)
- KCNJ11 (potassium inwardly rectifying channel subfamily J member 11): Autosomal dominant hyperinsulinism due to Kir6.2 deficiency (ORPHA:276580, frequent)
- KRAS (KRas proto-oncogene, GTPase): Encephalocraniocutaneous lipomatosis (ORPHA:2396, very frequent)
- PRPS1 (phosphoribosyl pyrophosphate synthetase 1): Severe phosphoribosylpyrophosphate synthetase superactivity (ORPHA:411543, very frequent)
- PSEN1 (presenilin 1): Early-onset autosomal dominant Alzheimer disease (ORPHA:1020, very frequent)
- PSEN2 (presenilin 2): Early-onset autosomal dominant Alzheimer disease (ORPHA:1020, very frequent)
- RNU12 (RNA, U12 small nuclear): Congenital cerebellar ataxia due to RNU12 mutation (ORPHA:512260, frequent)
- SORL1 (sortilin related receptor 1): Early-onset autosomal dominant Alzheimer disease (ORPHA:1020, very frequent)
- TOMM40 (translocase of outer mitochondrial membrane 40): Early-onset autosomal dominant Alzheimer disease (ORPHA:1020, very frequent)
- TREM2 (triggering receptor expressed on myeloid cells 2): Early-onset autosomal dominant Alzheimer disease (ORPHA:1020, very frequent)
- UCP2 (uncoupling protein 2): Hyperinsulinism due to UCP2 deficiency (ORPHA:276556, frequent)

Genes in whose patients this phenotype was looked for and not seen (6):
- CHRNA2 : autosomal dominant nocturnal frontal lobe epilepsy 4 (OMIM:610353, 0/10)
- FBN1 : progeroid and marfanoid aspect-lipodystrophy syndrome (OMIM:616914, 0/1)
- ISG15 (ISG15 ubiquitin like modifier): Mendelian susceptibility to mycobacterial diseases due to complete ISG15 deficiency (OMIM:616126, 0/3)
- PRRT2 : seizures, benign familial infantile, 2 (OMIM:605751, 0/67); infantile convulsions and choreoathetosis (OMIM:602066, 0/24)
- SCN2A : seizures, benign familial infantile, 3 (OMIM:607745, 0/13)
- UQCRB (ubiquinol-cytochrome c reductase binding protein): mitochondrial complex III deficiency nuclear type 3 (OMIM:615158, 0/1)
